# RP11-834C11.3

Organism: Homo sapiens
Source: miEAA, NPInter mature

microRNAs (1):
- hsa-miR-106a-3p
